Aerocyte, Capillary
Mus musculus, CellMarker 2.0

Cell Ontology: CL:4028003
Papers: Capillary cell-type specialization in the alveolus. Nature 2020 (PMID 33057196)
Tissue: Capillary
Condition: normal

Marker genes (4):
- Apln (apelin): experiment (PMID 33057196)
- Ca4 (carbonic anhydrase 4): experiment (PMID 33057196)
- Ednrb (endothelin receptor type B): experiment (PMID 33057196)
- Tbx2 (T-box 2): experiment (PMID 33057196)
